Organism: Xenopus laevis
Source: Gene Ontology annotations
Aspect: molecular function
Evidence codes: IEA electronic annotation

Genes annotated directly (2):
- b3gnt2.L: enables, IEA
- b3gnt2.S: enables, IEA

GO term: N-acetyllactosaminide beta-1,3-N-acetylglucosaminyltransferase activity
Catalysis of the reaction: a beta-D-galactosyl-(1->4)-N-acetyl-beta-D-glucosaminyl derivative + UDP-N-acetyl-alpha-D-glucosamine = an N-acetyl-beta-D-glucosaminyl-(1->3)-beta-D-galactosyl-(1->4)-N-acetyl-beta-D-glucosaminyl derivative + H+ + UDP.
Identifier: GO:0008532
Parent terms: is a acetylglucosaminyltransferase activity
